Organism: Homo sapiens
Source: TFLink, small- and large-scale evidence (part 1 of 2)

Targets (6543):
A2ML1, AAAS, AACS, AADAT, AAGAB, AAMDC, AANAT, AAR2, AARS1, AARS2, AARSD1, AASDH, AASDHPPT, AATF, ABAT, ABCA3, ABCA7, ABCB10, ABCB8, ABCB9, ABCC10, ABCC3, ABCC4, ABCD1, ABCD3,
ABCD4, ABCF1, ABCF2, ABCF3, ABHD11, ABHD12, ABHD13, ABHD14A, ABHD14A-ACY1, ABHD14B, ABHD17A, ABHD18, ABHD2, ABHD3, ABHD6, ABITRAM, ABLIM1, ABLIM2, ABR, ACAA2, ACACB, ACAD11, ACAD9, ACADS, ACADSB,
ACADVL, ACAP1, ACAP2, ACAT1, ACBD3, ACBD4, ACBD7, ACD, ACER2, ACLY, ACO1, ACOT11, ACOT13, ACOT7, ACOX2, ACOX3, ACP2, ACSF2, ACSF3, ACSL3, ACSL4, ACSS2, ACTB, ACTN1, ACTN3,
ACTR10, ACTR1B, ACTR2, ACTR3, ACTR6, ACTR8, ACVR1, ACVR1B, ACVR2A, ACVRL1, ACY1, ACYP1, ACYP2, ADAM15, ADAM19, ADAM22, ADAM23, ADAM32, ADAMTS17, ADAMTS6, ADAMTS7, ADAMTSL3, ADAMTSL4, ADAP1, ADAP2,
ADAR, ADARB1, ADAT1, ADAT2, ADCK2, ADCK5, ADD1, ADD3, ADGRA2, ADGRE5, ADGRF3, ADGRL1, ADGRL2, ADGRL3, ADH5, ADHFE1, ADIPOR1, ADK, ADNP, ADNP2, ADO, ADORA2A, ADORA2B, ADPRM, ADPRS,
ADRA1A, ADRA1D, ADRM1, ADSL, ADSS2, AEBP2, AEN, AFF1, AFF4, AFG1L, AFG2B, AFG3L2, AFMID, AFTPH, AGA, AGAP1, AGAP2, AGAP3, AGBL5, AGK, AGO1, AGO2, AGO3, AGPS, AHCY,
AHCYL1, AHI1, AHNAK, AHNAK2, AHSA1, AHSA2P, AIFM1, AIG1, AIMP1, AIP, AJUBA, AK2, AK4, AKAP1, AKAP10, AKAP8, AKAP8L, AKIP1, AKIRIN1, AKIRIN2, AKR1B1, AKR1D1, AKT1S1, AKT2, AKT3,
ALAD, ALAS1, ALCAM, ALDH1L2, ALDH3A1, ALDH3B2, ALDH4A1, ALDH7A1, ALDOA, ALG1, ALG10, ALG10B, ALG11, ALG12, ALG13, ALG2, ALG3, ALG5, ALG8, ALKBH2, ALKBH3, ALOX12B, ALOXE3, ALPL, ALS2,
ALYREF, AMBRA1, AMD1, AMDHD2, AMFR, AMIGO1, AMMECR1L, AMN1, AMOTL1, AMOTL2, AMPD2, AMPD3, ANAPC11, ANAPC15, ANAPC16, ANAPC2, ANAPC4, ANAPC5, ANAPC7, ANGEL1, ANGEL2, ANGPTL4, ANK2, ANKAR, ANKLE2,
ANKMY2, ANKRA2, ANKRD1, ANKRD11, ANKRD12, ANKRD13A, ANKRD13C, ANKRD13C-DT, ANKRD13D, ANKRD17, ANKRD18A, ANKRD20A4P, ANKRD23, ANKRD24, ANKRD27, ANKRD28, ANKRD31, ANKRD33B, ANKRD34B, ANKRD36, ANKRD36B, ANKRD37, ANKRD39, ANKRD40, ANKRD44,
ANKRD46, ANKRD54, ANKRD6, ANKRD63, ANKS6, ANLN, ANO3, ANO6, ANO8, ANP32A, ANP32B, ANP32E, ANTKMT, ANTXR1, ANTXR2, ANXA2, ANXA2R, ANXA5, AOC2, AOPEP, AP1B1, AP1G1, AP1M1, AP1S1, AP2B1,
AP2M1, AP2S1, AP3B1, AP3B2, AP3M1, AP3M2, AP3S1, AP3S2, AP4B1, AP4M1, AP4S1, AP5B1, AP5M1, AP5S1, APAF1, APBA1, APBA3, APBB1, APBB2, APBB3, APC, APC2, APEH, APH1A, APH1B,
API5, APLP1, APLP2, APMAP, APOBEC3F, APOBEC3G, APOL2, APOLD1, APOM, APOO, APOOL, APPL1, APTX, AQP6, AQR, ARAF, ARAP1, ARB2A, ARF1, ARF4, ARFGAP1, ARFGAP3, ARFGEF1, ARFIP2, ARFRP1,
ARHGAP1, ARHGAP11A, ARHGAP11B, ARHGAP17, ARHGAP20, ARHGAP22, ARHGAP27, ARHGAP4, ARHGAP42, ARHGAP44, ARHGEF1, ARHGEF11, ARHGEF12, ARHGEF16, ARHGEF17, ARHGEF19, ARHGEF2, ARHGEF3, ARHGEF37, ARHGEF39, ARHGEF6, ARID1A, ARID1B, ARID2, ARID3A,
ARID3B, ARID4A, ARID4B, ARID5B, ARIH1, ARK2N, ARL1, ARL13B, ARL14EP, ARL16, ARL2, ARL2-SNX15, ARL2BP, ARL3, ARL4A, ARL4D, ARL5A, ARL5B, ARL6IP1, ARL6IP4, ARL6IP5, ARL6IP6, ARL8B, ARMC1, ARMC10,
ARMC2, ARMC7, ARMC8, ARMCX4, ARMCX5, ARMH3, ARMH4, ARPC2, ARPC3, ARPC4, ARPC4-TTLL3, ARPC5L, ARPIN, ARPIN-AP3S2, ARRB1, ARRB2, ARRDC1, ARRDC2, ARRDC3, ARSD, ARSG, ARV1, ARX, ASAH2B, ASAP1,
ASAP2, ASB1, ASB3, ASB6, ASCC1, ASCC3, ASDURF, ASF1A, ASH2L, ASMTL, ASNS, ASNSD1, ASPHD1, ASPHD2, ASPNAT, ASPSCR1, ASTN2, ASXL1, ATAD1, ATAD2, ATAD2B, ATAD3A, ATAD5, ATAT1, ATF1,
ATF2, ATF3, ATF4, ATF5, ATF6, ATF7, ATF7-NPFF, ATF7IP, ATF7IP2, ATG101, ATG12, ATG13, ATG14, ATG16L1, ATG16L2, ATG4B, ATG5, ATG7, ATIC, ATL2, ATL3, ATM, ATMIN, ATN1, ATOH8,
ATOSA, ATOSB, ATP10D, ATP11A, ATP11B, ATP13A1, ATP13A2, ATP13A3, ATP13A4, ATP1A1, ATP1B3, ATP23, ATP2A1, ATP2A3, ATP2C1, ATP5F1A, ATP5IF1, ATP5MC1, ATP5MC2, ATP5ME, ATP5MF, ATP5MF-PTCD1, ATP5MG, ATP5MJ, ATP5MK,
ATP5PB, ATP5PF, ATP6V0A1, ATP6V0A2, ATP6V0B, ATP6V0C, ATP6V0D1, ATP6V0E2, ATP6V1A, ATP6V1B2, ATP6V1D, ATP6V1E2, ATP7B, ATPAF1, ATPAF2, ATRIP, ATRN, ATXN1L, ATXN2, ATXN2L, ATXN7L2, ATXN7L3B, AUP1, AURKA, AURKAIP1,
AVL9, AVPI1, AXDND1, AXIN2, AXL, AZIN1, AZIN2, B3GAT3, B3GLCT, B3GNT2, B4GALNT1, B4GALT1, B4GALT2, B4GALT3, B4GALT4, B4GALT7, B9D1, BABAM1, BABAM2, BACH1, BAD, BAG1, BAG6, BAHCC1, BAIAP2,
BAIAP2L1, BAK1, BANF1, BAP1, BAP18, BASP1, BAX, BAZ1A, BAZ2A, BAZ2B, BBC3, BBIP1, BBLN, BBOF1, BBS1, BBS10, BBS4, BBS5, BBX, BCAP29, BCAP31, BCAR3, BCAS3, BCAT2, BCDIN3D,
BCKDHB, BCKDK, BCL10, BCL11B, BCL2L1, BCL2L11, BCL2L12, BCL3, BCL6, BCL6B, BCL7B, BCL7C, BCL9, BCL9L, BCO2, BCOR, BCORL1, BEAN1, BECN1, BEND3, BEND6, BET1L, BEX3, BFSP1, BHLHE40,
BICDL1, BICRA, BICRAL, BIK, BIN1, BIN3, BIRC5, BIRC6, BIVM, BKGD, BLOC1S1, BLOC1S3, BLOC1S5, BLOC1S5-TXNDC5, BLOC1S6, BLTP1, BLTP2, BLZF1, BMI1, BMP1, BMP2, BMPR1A, BMPR1B, BMPR2, BNC2,
BNIP1, BOD1L1, BOLA1, BOLA3, BORA, BORCS7, BORCS7-ASMT, BORCS8, BPHL, BPNT1, BPNT2, BPTF, BRAT1, BRCA1, BRCA2, BRD1, BRD10, BRD2, BRD3OS, BRD9, BRF1, BRF2, BRK1, BRME1, BRSK2,
BRWD1, BSCL2, BSDC1, BTAF1, BTBD1, BTBD18, BTBD3, BTBD7, BTD, BTF3, BTF3L4, BTK, BTN2A1, BTRC, BUB3, BUD13, BUD23, BYSL, BZW1, BZW2, C10orf143, C11orf24, C11orf68, C11orf71, C12orf43,
C12orf60, C12orf76, C14orf93, C15orf40, C16orf46, C16orf86, C16orf95, C17orf113, C17orf75, C18orf21, C18orf32, C19orf12, C19orf33, C19orf44, C19orf47, C19orf48P, C19orf81, C1D, C1GALT1C1, C1orf105, C1orf174, C1orf21, C1orf50, C1orf52, C1orf74,
C1QBP, C1QL4, C2, C21orf58, C21orf91, C2CD2L, C2CD3, C2orf15, C2orf42, C2orf69, C2orf81, C4orf33, C4orf36, C5orf24, C5orf34, C6orf118, C6orf120, C6orf52, C6orf62, C6orf89, C7orf25, C8G, C8orf33, C8orf34, C8orf82,
C9orf43, C9orf72, C9orf85, CA12, CA13, CABCOCO1, CABIN1, CABLES2, CABYR, CACHD1, CACNA1G, CACNA1H, CACNA2D4, CACNB1, CACNB3, CACTIN, CACUL1, CACYBP, CAD, CADM2, CAGE1, CALB2, CALCB, CALCOCO1, CALCR,
CALD1, CALHM2, CALM1, CALM2, CALM3, CALR, CALR3, CAMK2D, CAMSAP3, CAMTA1, CAND1, CAND2, CANX, CAP1, CAPN14, CAPN15, CAPRIN1, CAPRIN2, CAPS2, CAPZA1, CARD19, CARINH, CARM1, CARMIL1, CARMIL2,
CARNMT1, CARS2, CASD1, CASP2, CASP3, CASP7, CASP9, CAST, CASTOR1, CASZ1, CAT, CATSPERG, CAV1, CAV2, CAVIN1, CBFA2T2, CBL, CBLL1, CBLN3, CBR4, CBX1, CBX2, CBX3, CBX4, CBX5,
CBX6, CC2D1A, CCAR1, CCDC102B, CCDC106, CCDC107, CCDC117, CCDC12, CCDC121, CCDC124, CCDC125, CCDC126, CCDC127, CCDC13, CCDC134, CCDC138, CCDC14, CCDC142, CCDC146, CCDC15, CCDC157, CCDC159, CCDC167, CCDC169, CCDC184,
CCDC191, CCDC192, CCDC196, CCDC25, CCDC3, CCDC42, CCDC47, CCDC51, CCDC57, CCDC61, CCDC63, CCDC69, CCDC7, CCDC74B, CCDC77, CCDC83, CCDC85A, CCDC85C, CCDC86, CCDC88A, CCDC88B, CCDC9, CCDC90B, CCDC92, CCDC97,
CCDC9B, CCHCR1, CCN1, CCNA1, CCNC, CCND1, CCND3, CCNDBP1, CCNE2, CCNG2, CCNH, CCNK, CCNL1, CCNT1, CCNY, CCPG1, CCS, CCSAP, CCT2, CCT6A, CCT7, CCT8, CCZ1B, CD164, CD274,
CD55, CD59, CD63, CD82, CD99, CD99L2, CDADC1, CDC14B, CDC16, CDC25B, CDC25C, CDC27, CDC34, CDC42, CDC42BPB, CDC42BPG, CDC42EP3, CDC42SE1, CDC50A, CDC7, CDC73, CDCA2, CDCA3, CDCA4, CDCA5,
CDH24, CDIP1, CDIPT, CDK1, CDK10, CDK11A, CDK12, CDK16, CDK17, CDK19, CDK2AP1, CDK2AP2, CDK5RAP1, CDK5RAP2, CDK5RAP3, CDK6, CDK7, CDK8, CDKL1, CDKN1A, CDKN1B, CDKN2A, CDKN2AIP, CDKN2B, CDKN2C,
CDKN2D, CDON, CDPF1, CDR2, CDS2, CDYL, CEACAM21, CEACAM7, CEBPA, CEBPD, CEBPZ, CECR2, CELF1, CELF2, CELF4, CELSR1, CEMIP2, CEMP1, CENATAC, CENPA, CENPI, CENPN, CENPP, CENPS, CENPS-CORT,
CENPT, CENPU, CENPV, CENPW, CEP112, CEP120, CEP128, CEP135, CEP15, CEP164, CEP170, CEP19, CEP192, CEP350, CEP43, CEP68, CEP70, CEP76, CEP78, CEP83, CEP89, CEPT1, CERS5, CERS6, CERT1,
CES2, CES3, CFAP20, CFAP206, CFAP20DC, CFAP210, CFAP221, CFAP276, CFAP36, CFAP410, CFAP54, CFAP69, CFAP73, CFAP74, CFAP90, CFAP96, CFAP97, CFDP1, CFL2, CFLAR, CGB1, CHAC2, CHAMP1, CHCHD1, CHCHD2,
CHCHD4, CHCT1, CHD1, CHD1L, CHD2, CHD4, CHD5, CHD7, CHD8, CHD9, CHEK1, CHFR, CHIC2, CHID1, CHIT1, CHKA, CHKB, CHMP1B, CHMP2A, CHMP3, CHMP4A, CHMP4B, CHMP5, CHMP6, CHPF2,
CHRNA10, CHRNA3, CHST8, CHSY1, CHTOP, CHUK, CIAO1, CIAO2B, CIB1, CIB2, CIB4, CIBAR1, CIC, CIDEB, CIMIP5, CIMIP6, CINP, CIPC, CIRBP, CISD1, CISD2, CISD3, CISH, CIT, CITED1,
CITED2, CIZ1, CKAP2L, CKAP5, CLASP1, CLBA1, CLCC1, CLCF1, CLCN2, CLCN3, CLCN7, CLDN12, CLDN6, CLEC16A, CLGN, CLHC1, CLIC4, CLINT1, CLIP1, CLIP2, CLK1, CLK2, CLK3, CLN5, CLN6,
CLN8, CLP1, CLPB, CLPTM1, CLPTM1L, CLPX, CLSPN, CLSTN1, CLTC, CLU, CLUH, CLYBL, CMAS, CMBL, CMC1, CMC2, CMIP, CMKLR2, CMSS1, CMTM3, CMTM4, CMTR1, CNBD2, CNEP1R1, CNGA1,
CNGA4, CNIH1, CNIH2, CNKSR3, CNN3, CNNM4, CNOT10, CNOT11, CNOT12, CNOT4, CNOT6, CNOT8, CNP, CNPPD1, CNPY1, CNPY2, CNPY4, CNST, CNTNAP2, CNTRL, CNTROB, COA4, COA5, COA6, COBLL1,
COG1, COG2, COG3, COG4, COIL, COL11A1, COL13A1, COL1A1, COL27A1, COL6A1, COLEC11, COMMD2, COMMD4, COMMD5, COMMD7, COMMD8, COMMD9, COMT, COMTD1, COP1, COPB1, COPS2, COPS4, COPS5, COPS6,
COPS7A, COPS7B, COPS9, COQ4, COQ5, COQ7, COQ8A, COQ8B, CORO1C, CORO2A, CORO2B, COX10, COX14, COX15, COX16, COX19, COX20, COX6B1, COX7A2, COX7A2L, COX8A, COXFA4, COXFA4L3, CPD, CPE,
CPEB1, CPEB2, CPEB3, CPEB4, CPLANE2, CPNE5, CPNE8, CPOX, CPPED1, CPSF1, CPSF2, CPSF3, CPT1B, CRACD, CRADD, CRAMP1, CRB1, CRBN, CRCP, CREB3, CREB3L1, CREB3L2, CREB3L4, CREBBP, CREBL2,
CREG2, CRELD1, CRELD2, CREM, CRIP2, CRIPAK, CRKL, CRLF3, CRLS1, CROT, CRTAP, CRTC1, CRTC3, CRY1, CRY2, CRYAB, CRYBG1, CRYL1, CRYZ, CS, CSGALNACT2, CSK, CSKMT, CSMD3, CSNK1A1,
CSNK1E, CSNK1G1, CSNK1G2, CSNK1G3, CSNK2A2, CSNK2B, CSPG4, CSPG5, CSPP1, CSRNP1, CSTF1, CSTF2, CSTPP1, CT62, CTBP2, CTDNEP1, CTDSP1, CTDSP2, CTH, CTNNA1, CTNNA2, CTNNB1, CTNNBIP1, CTNND1, CTNND2,
CTPS1, CTSA, CTSB, CTSC, CTSL, CTSV, CTTN, CTTNBP2NL, CTU1, CTU2, CUEDC1, CUEDC2, CUL1, CUL4B, CUL7, CUL9, CUTA, CUTC, CUX1, CWC15, CWC27, CWF19L1, CXADR, CXCL16, CXXC5,
CYB561A3, CYB561D1, CYB5B, CYB5D1, CYB5D2, CYB5R3, CYB5R4, CYBC1, CYBRD1, CYLD, CYP1A1, CYP1B1, CYP2E1, CYP2R1, CYP39A1, CYP4F3, CYRIB, CYTH2, CZIB, DAB1, DAB2IP, DACH1, DAG1, DAGLB, DAND5,
DAP, DAP3, DAPK2, DAPK3, DARS1, DAZAP1, DBF4B, DBN1, DBNDD2, DBP, DBR1, DCAF11, DCAF12, DCAF4, DCAF5, DCAF6, DCAKD, DCBLD1, DCK, DCLRE1A, DCLRE1B, DCLRE1C, DCP1A, DCPH1, DCTD,
DCTN5, DCTN6, DCTPP1, DCUN1D1, DCUN1D2, DCUN1D4, DCXR, DDB2, DDHD2, DDI2, DDIAS, DDIT3, DDIT4, DDOST, DDX1, DDX11, DDX18, DDX19B, DDX23, DDX24, DDX39B, DDX3X, DDX41, DDX42, DDX46,
DDX47, DDX52, DDX55, DDX56, DDX59, DDX6, DDX60, DEAF1, DECR1, DEDD, DEF8, DEK, DELE1, DENND1A, DENND2B, DENND3, DENND4B, DENND4C, DENND5A, DENND5B, DENND6A, DENR, DEPDC1, DEPDC1B, DEPDC4,
DEPDC5, DEPDC7, DEPTOR, DERA, DERL1, DERL2, DESI2, DEXI, DGAT1, DGAT2, DGCR6L, DGCR8, DGKQ, DGKZ, DGLUCY, DGUOK, DHDDS, DHFR2, DHRS11, DHRS13, DHRS4, DHRSX, DHX16, DHX29, DHX30,
DHX33, DHX38, DHX40, DHX57, DHX58, DHX8, DIABLO, DIAPH1, DIAPH3, DIDO1, DIP2B, DIPK1A, DIS3, DISP3, DIXDC1, DKC1, DKKL1, DLAT, DLEU1, DLG1, DLG2, DLG3, DLG4, DLG5, DLGAP3,
DLGAP4, DMAC2, DMAC2L, DMAP1, DMC1, DMGDH, DMKN, DMTN, DMWD, DNA2, DNAAF1, DNAAF10, DNAAF11, DNAAF3, DNAAF4, DNAAF9, DNAH2, DNAI4, DNAI7, DNAJA1, DNAJA2, DNAJA3, DNAJB1, DNAJB11, DNAJB12,
DNAJB14, DNAJB2, DNAJB4, DNAJB5, DNAJC10, DNAJC11, DNAJC13, DNAJC14, DNAJC18, DNAJC19, DNAJC2, DNAJC25, DNAJC25-GNG10, DNAJC27, DNAJC30, DNAJC6, DNAJC7, DNAL1, DNAL4, DNASE2, DNM1, DNM3, DNMBP, DNMT1, DNMT3A,
DNMT3B, DNPEP, DNPH1, DNTTIP2, DOC2A, DOCK1, DOCK11, DOCK5, DOCK6, DOCK8, DOCK9, DOHH, DOK1, DOK4, DOK6, DPAGT1, DPCD, DPF1, DPF2, DPH1, DPH6, DPH7, DPP10, DPP9, DPY19L2,
DPY19L4, DPY30, DPYSL2, DPYSL3, DPYSL5, DR1, DRAM2, DRAP1, DRC10, DRC4, DRC8, DRC9, DRG1, DRG2, DSCC1, DSN1, DST, DSTN, DSTYK, DTD1, DTD2, DTL, DTWD1, DTWD2, DTX3,
DUS1L, DUSP10, DUSP11, DUSP14, DUSP16, DUSP22, DUSP23, DUSP3, DUSP6, DUSP7, DUT, DVL3, DXO, DYM, DYNC1LI1, DYNC2H1, DYNC2LI1, DYNLL1, DYNLL2, DYNLRB2, DYNLT1, DYNLT2, DYNLT2B, DYNLT3, DYRK1A,
DYRK1B, DYRK2, DYRK3, DYRK4, E2F3, E2F4, E2F5, E2F6, E2F8, E4F1, EAF2, EAPP, EARS2, ECD, ECE1, ECE2, ECHDC1, ECHDC2, ECHS1, ECI1, ECI2, ECPAS, ECT2, EDC4, EDEM1,
EDF1, EED, EEF1A1, EEF1A2, EEF1AKMT3, EEF1AKMT4, EEF1AKMT4-ECE2, EEF1B2, EEF1D, EEF1G, EEF2K, EEFSEC, EEIG1, EEIG2, EEPD1, EFCAB11, EFCAB14, EFCAB6, EFCAB7, EFHB, EFHC1, EFL1, EFNA3, EFNA4, EFNB3,
EFTUD2, EGFR, EGLN2, EGR1, EGR4, EHBP1, EHD1, EHD2, EHD3, EHD4, EHHADH, EHMT1, EHMT2, EID1, EIF1, EIF1AD, EIF1B, EIF2A, EIF2AK1, EIF2AK4, EIF2B3, EIF2B5, EIF2D, EIF2S1, EIF2S3,
EIF3B, EIF3D, EIF3E, EIF3F, EIF3G, EIF3H, EIF3I, EIF3J, EIF3L, EIF4A1, EIF4B, EIF4E, EIF4E1B, EIF4EBP1, EIF4EBP2, EIF4ENIF1, EIF4G1, EIF4G3, EIF4H, EIF5, EIF5A, EIF5A2, EIF5B, EIPR1, ELAC1,
ELAC2, ELANE, ELAPOR1, ELAPOR2, ELAVL1, ELAVL4, ELF1, ELF2, ELK1, ELK3, ELK4, ELL, ELL3, ELMO3, ELMOD1, ELMOD3, ELN, ELOB, ELOC, ELOVL5, ELOVL6, ELOVL7, ELP1, ELP2, ELP4,
ELP5, EMC10, EMC2, EMC3, EMC4, EMC6, EMC9, EME1, EME2, EML1, EML2, EML4, EML6, EMP1, EMP3, EMX1, EMX2, ENAH, ENC1, ENDOD1, ENDOV, ENGASE, ENKD1, ENKUR, ENO1,
ENO3, ENOPH1, ENOSF1, ENPP3, ENPP4, ENTPD5, ENTPD6, ENTPD8, ENTREP3, EOGT, EOLA1, EOMES, EP400, EPB41, EPB41L4A, EPB41L4B, EPC1, EPC2, EPG5, EPHA2, EPHA5, EPHA6, EPHB1, EPHB2, EPHB4,
EPHX1, EPM2A, EPN1, EPN3, EPOR, EPS15, EPS15L1, EPS8, ERAP1, ERBB2, ERBB3, ERBIN, ERC1, ERCC1, ERCC5, ERCC6L2, ERF, ERG28, ERGIC2, ERH, ERI1, ERI2, ERI3, ERICH1, ERICH6,
ERLEC1, ERLIN1, ERLIN2, ERMAP, ERMARD, ERMP1, ERN1, ERN2, ERO1A, ERP29, ERP44, ERV3-1, ERVK3-1, ESCO1, ESCO2, ESF1, ESPL1, ESRRA, ESS2, ESYT1, ETF1, ETFA, ETFB, ETFBKMT, ETFRF1,
ETHE1, ETNK1, ETS1, ETS2, ETV2, ETV3, ETV4, ETV5, ETV6, EVI5, EVI5L, EWSR1, EXD3, EXOC2, EXOC3, EXOC3L1, EXOC3L4, EXOC5, EXOC6, EXOC6B, EXOC7, EXOC8, EXOSC1, EXOSC10, EXOSC3,
EXOSC4, EXOSC7, EXOSC8, EXOSC9, EXT1, EXT2, EXTL3, EZH2, EZR, F12, FAABTP, FAAP100, FAAP20, FAAP24, FADS1, FADS3, FAF1, FAF2, FAHD1, FAM110A, FAM111A, FAM114A2, FAM117A, FAM133B, FAM13A,
FAM149A, FAM149B1, FAM156A, FAM161A, FAM167A, FAM168A, FAM168B, FAM169A, FAM171A1, FAM171A2, FAM171B, FAM174B, FAM174C, FAM177A1, FAM193A, FAM193B, FAM199X, FAM20B, FAM217B, FAM218A, FAM219B, FAM221A, FAM222A, FAM227B, FAM228B,
FAM229B, FAM234A, FAM241A, FAM241B, FAM3C, FAM43A, FAM47E, FAM50B, FAM53A, FAM53B, FAM53C, FAM76A, FAM81A, FAM8A1, FAM91A1, FAN1, FANCA, FANCB, FANCC, FANCD2, FANCE, FARSA, FASN, FASTK, FASTKD2,
FASTKD4, FASTKD5, FAT1, FAXC, FBLL1, FBLN1, FBN1, FBXL12, FBXL13, FBXL14, FBXL5, FBXL9P, FBXO11, FBXO16, FBXO17, FBXO2, FBXO21, FBXO25, FBXO28, FBXO30, FBXO31, FBXO33, FBXO34, FBXO36, FBXO4,
FBXO42, FBXO43, FBXO45, FBXO46, FBXO6, FBXO7, FBXW11, FBXW2, FBXW5, FBXW7, FBXW8, FCGRT, FCHO1, FCHO2, FDFT1, FDPS, FDX1, FDX2, FDXR, FECH, FERMT2, FGD5, FGD6, FGF1, FGF2,
FGF8, FGF9, FGFR1, FGFR1OP2, FGFR4, FHIP1A, FHIP1B, FHIP2A, FHL2, FHOD3, FIBP, FICD, FIP1L1, FITM2, FKBP10, FKBP14, FKBP1A, FKBP1B, FKBP3, FKBP4, FLII, FLNA, FLNB, FLOT2, FLT3LG,
FLT4, FLVCR1, FLVCR2, FLYWCH1, FLYWCH2, FMC1, FMNL1, FMNL2, FMNL3, FN3K, FNBP1, FNDC3A, FNIP2, FNTA, FNTB, FOSB, FOSL1, FOSL2, FOXA1, FOXA3, FOXD1, FOXD3, FOXF2, FOXJ2, FOXJ3,
FOXK1, FOXK2, FOXM1, FOXN2, FOXN3, FOXO3, FOXO6, FOXP4, FOXRED1, FOXRED2, FPGS, FPGT, FRA10AC1, FRAT2, FREM2, FRG1, FRMD3, FRMD6, FRS2, FRS3, FRYL, FSAF1, FSIP2, FSTL3, FTCD,
FTH1, FTO, FTSJ1, FTSJ3, FUBP1, FUBP3, FUCA1, FUCA2, FUS, FUZ, FXN, FXR1, FXR2, FYTTD1, FZD1, FZD2, FZD5, FZD8, G3BP1, G3BP2, G6PC3, G6PD, GAB1, GABARAP, GABARAPL1,
GABARAPL2, GABBR1, GABBR2, GABPA, GABPB2, GADD45A, GADD45B, GAK, GALC, GALE, GALK1, GALK2, GALM, GALNS, GALNT10, GALNT11, GALNT12, GALNT17, GALNT4, GALNT7, GALT, GANC, GAPDH, GAPVD1, GAR1,
GAREM1, GAREM2, GARIN5A, GARNL3, GARRE1, GARS1, GAS2, GAS2L1, GAS7, GATA2, GATA3, GATAD1, GATAD2A, GATAD2B, GATB, GATC, GATM, GBA1, GBA2, GCA, GCAT, GCC2, GCDH, GCFC2, GCH1,
GCLC, GCLM, GCN1, GCNT1, GCNT2, GCSH, GDAP1, GDE1, GDI1, GDI2, GDPD1, GDPD5, GDPGP1, GEMIN2, GEMIN4, GEMIN5, GEMIN6, GEMIN7, GEMIN8, GET4, GFI1B, GFM1, GFOD1, GFY, GGA1,
GGA2, GGA3, GGACT, GGCX, GGH, GGPS1, GHR, GID4, GID8, GIN1, GINM1, GIPC1, GIPC2, GKAP1, GLB1, GLB1L, GLDC, GLI1, GLI2, GLI4, GLIPR1L1, GLIPR1L2, GLRA2, GLS, GLT8D1,
GLT8D2, GLTP, GMEB1, GMFB, GMIP, GMPPA, GMPPB, GMPR2, GMPS, GNA13, GNAI2, GNAL, GNAQ, GNAS, GNB1L, GNB2, GNE, GNG11, GNG5, GNPAT, GNPDA1, GNPNAT1, GNPTAB, GOLGA1, GOLGA2,
GOLGA3, GOLGA7, GOLGA8B, GOLIM4, GOLPH3, GOLT1B, GON7, GOPC, GORASP1, GORASP2, GOSR1, GOT2, GPAM, GPANK1, GPAT3, GPATCH2, GPATCH4, GPATCH8, GPBP1L1, GPC1, GPC4, GPC6, GPCPD1, GPI, GPKOW,
GPN1, GPN2, GPR108, GPR137, GPR158, GPR17, GPR19, GPR21, GPR3, GPS2, GPSM3, GPT2, GPX4, GPX8, GRAMD1A, GRAMD1C, GRB2, GRB7, GRHPR, GRIFIN, GRIK3, GRIK4, GRIN3B, GRK4, GRK5,
GRK6, GRM1, GRN, GRPEL1, GRPEL2, GRSF1, GSAP, GSE1, GSG1L, GSK3B, GSPT1, GSTA4, GSTCD, GSTO2, GSTZ1, GTF2A1, GTF2A2, GTF2B, GTF2E1, GTF2F2, GTF2H1, GTF2H2C, GTF2H4, GTF2H5, GTF2I,
GTF2IRD1, GTF3C1, GTF3C2, GTF3C3, GTF3C5, GTF3C6, GTPBP10, GTPBP3, GTPBP4, GUCD1, GUF1, GUSB, GVQW3, GXYLT1, GXYLT2, GYS1, H1-10, H2AC11, H2AC21, H2AC6, H2AX, H2AZ1, H2AZ2, H2BC13, H2BC15,
H2BC26, H2BC4, H3-3A, H3C1, H4C1, H6PD, HABP4, HACD2, HACD3, HACE1, HACL1, HADHA, HADHB, HAGH, HAPLN1, HAPSTR1, HARBI1, HARS1, HARS2, HAS3, HASPIN, HAT1, HAUS2, HAUS4, HAUS8,
HAX1, HBEGF, HBP1, HCCS, HCFC1, HCFC2, HCN3, HCRTR1, HDAC1, HDAC10, HDAC3, HDAC8, HDAC9, HDDC3, HDGF, HDGFL2, HDGFL3, HDHD3, HDLBP, HEATR5A, HECTD2, HECW2, HELLS, HELZ, HEMK1,
HEMK2, HEPH, HERC1, HERC3, HERC5, HERC6, HERPUD1, HES1, HEXA, HEXB, HEXIM1, HEXIM2, HEY1, HEY2, HEYL, HGH1, HGS, HHAT, HHEX, HIBADH, HIBCH, HIF1AN, HIGD2A, HIKESHI, HILPDA,
HINFP, HINT2, HINT3, HIP1, HIPK1, HIPK3, HIRA, HIVEP2, HLA-A, HLA-C, HLA-DMA, HLA-F, HLTF, HM13, HMBS, HMCES, HMG20A, HMGA1, HMGA2, HMGB1, HMGB2, HMGCL, HMGCR, HMGCS1, HMGN4,
HMGXB3, HMGXB4, HMOX1, HMOX2, HMX1, HNRNPA0, HNRNPA1, HNRNPA2B1, HNRNPAB, HNRNPD, HNRNPDL, HNRNPF, HNRNPH1, HNRNPK, HNRNPLL, HNRNPU, HNRNPUL1, HNRNPUL2, HNRNPUL2-BSCL2, HOMER2, HOMER3, HOMEZ, HOOK2, HOOK3, HOXA1,
HOXA13, HOXA4, HOXA5, HOXA9, HOXB5, HOXC10, HOXC5, HOXD8, HOXD9, HPCAL1, HPS1, HPS4, HPS5, HRK, HS1BP3, HS2ST1, HS3ST2, HS6ST1, HSBP1, HSD11B1L, HSD17B11, HSD17B12, HSD17B14, HSD17B4, HSD17B6,
HSDL1, HSF2, HSP90AA1, HSP90AB1, HSPA12A, HSPA1A, HSPA1B, HSPA1L, HSPA2, HSPA4, HSPA4L, HSPA6, HSPA8, HSPA9, HSPB2, HSPB2-C11orf52, HSPB6, HSPBAP1, HSPBP1, HSPG2, HSPH1, HTD2, HTR7, HTRA2, HTT,
HUS1, HYAL3, HYOU1, IARS1, IARS2, IBTK, ICA1L, ICAM3, ICE1, ICE2, ICMT, ID1, IDE, IDH1, IDH3A, IDI1, IDS, IDUA, IER2, IER3IP1, IER5, IFFO1, IFFO2, IFI27L1, IFI6,
IFNAR2, IFNGR1, IFRD2, IFT140, IFT20, IFT22, IFT25, IFT38, IFT46, IFT52, IFT56, IFT57, IFT74, IFT80, IFTAP, IGF1R, IGF2BP2, IGF2BP3, IGFBP3, IGFL4, IGFLR1, IGHMBP2, IGKV6D-41, IGSF1, IGSF11,
IGSF9B, IKZF5, IL12A, IL12B, IL13RA1, IL17D, IL17RA, IL17RC, IL18R1, IL1RAP, IL23A, IL5, IL6R, IL6ST, ILF2, ILK, ILRUN, IMMP1L, IMMP2L, IMMT, IMP3, IMP4, IMPA1, IMPA2, IMPACT,
IMPDH1, INAFM1, INAVA, INCA1, INCENP, ING4, INHBA, INIP, INKA1, INKA2, INO80B, INO80B-WBP1, INO80C, INPP1, INPP4A, INPP5A, INPP5B, INPP5E, INPP5F, INPP5K, INPPL1, INSR, INTS1, INTS10, INTS11,
INTS12, INTS13, INTS14, INTS15, INTS2, INTS4, INTS5, INTS6, INTS7, IP6K2, IPMK, IPO11, IPO13, IPO4, IPO7, IPO8, IPPK, IQANK1, IQCB1, IQCE, IQCH, IQGAP2, IQSEC1, IQSEC3, IRAK1,
IRAK2, IRAK4, IREB2, IRF2, IRF2BP1, IRF2BP2, IRF3, IRF9, IRGQ, IRX5, ISCA1, ISG15, ISG20L2, ISLR2, ISM1, ISOC1, IST1, ISY1, ITFG1, ITFG2, ITGA3, ITGA5, ITGA7, ITGAE, ITGB1,
ITGB1BP1, ITGB3BP, ITGB5, ITGB8, ITM2C, ITPKC, ITPR1, ITPR2, ITPR3, IWS1, IZUMO4, JADE1, JADE2, JADE3, JAG2, JAGN1, JAK2, JAKMIP1, JARID2, JCAD, JHY, JKAMP, JMJD1C, JMJD4, JMJD6,
JOSD1, JPH3, JPT1, JPT2, JRK, JUNB, JUND, JUP, KANK1, KANK2, KANK3, KANSL1, KANSL1L, KANSL2, KANSL3, KANTR, KAT14, KAT2B, KAT5, KAT6A, KAT6B, KAT7, KAT8, KATNA1, KATNAL2,
KATNIP, KAZALD1, KBTBD3, KBTBD4, KBTBD6, KBTBD7, KBTBD8, KCMF1, KCNAB2, KCNB1, KCNC4, KCNG3, KCNH1, KCNH3, KCNIP2, KCNJ11, KCNJ4, KCNK4, KCNK5, KCNMB4, KCNN1, KCNQ2, KCNT1, KCTD10, KCTD14,
KCTD15, KCTD18, KCTD19, KCTD20, KCTD21, KCTD5, KCTD6, KCTD7, KCTD9, KDELR1, KDELR2, KDM1A, KDM2A, KDM3B, KDM4A, KDM4D, KDM5B, KDM5C, KDM6A, KDM7A, KDM8, KDSR, KEAP1, KHDC1, KHK,
KHNYN, KHSRP, KIAA0232, KIAA0319, KIAA0319L, KIAA0513, KIAA0753, KIAA1143, KIAA1191, KIAA1328, KIAA1586, KIAA1671, KIAA1958, KIF13A, KIF14, KIF15, KIF16B, KIF18A, KIF1B, KIF1C, KIF21A, KIF22, KIF23, KIF2A, KIF3B,
KIF5B, KIFC2, KIFC3, KIRREL3, KLC2, KLF11, KLF13, KLF16, KLF2, KLF3, KLF5, KLF6, KLHDC10, KLHDC2, KLHDC4, KLHDC8A, KLHDC8B, KLHL11, KLHL2, KLHL20, KLHL22, KLHL23, KLHL25, KLHL26, KLHL27,
KLHL5, KLHL7, KLK10, KLLN, KLRG1, KMO, KMT2A, KMT2B, KMT2C, KMT5A, KMT5C, KNL1, KPNA1, KPNA2, KPNA3, KPNA6, KPNB1, KPTN, KRABD4, KRABD5, KRAS, KRR1, KRTCAP2, KSR2, KXD1,
KYAT1, L2HGDH, L3HYPDH, LACTB, LACTB2, LAG3, LAMA5, LAMB2, LAMC1, LAMC3, LAMP1, LAMTOR2, LAMTOR3, LAMTOR4, LAMTOR5, LANCL2, LARGE1, LARP4, LARP4B, LARP7, LARS2, LASP1, LBHD1, LBR, LCA5,
LCLAT1, LCN15, LCORL, LDAH, LDB1, LDHA, LDHB, LDLR, LEMD2, LENG8, LEO1, LEPR, LEPROT, LEPROTL1, LETM1, LETMD1, LFNG, LGALS1, LGMN, LHFPL2, LHFPL6, LHX2, LIAS, LIG4, LIMD1,
LIMK2, LIN28B, LIN54, LIN7B, LIN9, LINGO1, LITAF, LLGL2, LLPH, LMBR1, LMBRD1, LMCD1, LMF2, LMNA, LMNB1, LMNB2, LMNTD2, LMO7, LMTK2, LMX1B, LNP1, LNPEP, LNPK, LNX2, LOC102723971,
LOC730098, LONRF1, LOXL3, LPCAT3, LPCAT4, LPIN1, LPIN2, LRATD2, LRFN2, LRIF1, LRP10, LRP12, LRP2BP, LRP3, LRP4, LRP5L, LRP6, LRPPRC, LRRC1, LRRC23, LRRC36, LRRC37A3, LRRC37B, LRRC42, LRRC46,
LRRC47, LRRC49, LRRC57, LRRC58, LRRC59, LRRC71, LRRC75B, LRRC8A, LRRC8C, LRRC8D, LRRD1, LRRFIP2, LRRIQ3, LSG1, LSM10, LSM11, LSM12, LSM2, LSM4, LSM5, LSM6, LSM8, LSR, LTB4R2, LTBP2,
LTBP3, LTBP4, LTK, LTN1, LTV1, LUC7L, LUC7L3, LUZP1, LY6G5C, LYPLA2, LYPLAL1, LYRM7, LYRM9, LYSET, LYSMD1, LYSMD3, LYSMD4, LYST, LZIC, LZTR1, M6PR, MACF1, MACIR, MACO1, MACROD1,
MACROH2A2, MAD1L1, MAD2L1, MAD2L1BP, MADCAM1, MAEA, MAFF, MAFK, MAGEA4, MAGEF1, MAGI3, MAGIX, MAGOHB, MAIP1, MAK16, MALT1, MAML1, MAML2, MAML3, MAMLD1, MAMSTR, MAN1A2, MAN2A2, MAN2B2, MAN2C1,
MANF, MAOA, MAP1B, MAP1LC3A, MAP1LC3B, MAP1S, MAP2, MAP2K1, MAP2K3, MAP2K5, MAP3K1, MAP3K11, MAP3K12, MAP3K13, MAP3K14, MAP3K15, MAP3K2, MAP3K3, MAP3K4, MAP3K5, MAP3K6, MAP3K7, MAP3K8, MAP3K9, MAP4,
MAP4K2, MAP4K3, MAP6D1, MAP7D1, MAP9, MAPK11, MAPK12, MAPK14, MAPK1IP1L, MAPK6, MAPK7, MAPK8IP2, MAPKAPK3, MAPKBP1, MAPRE2, MARCHF2, MARCHF3, MARCHF5, MARCHF6, MARCHF7, MARCKS, MARF1, MARK1, MARK2, MARK4,
MARS1, MARVELD1, MARVELD2, MASP2, MAST1, MASTL, MAT2A, MATCAP1, MATCAP2, MATR3, MAX, MAZ, MBD1, MBD2, MBD3L1, MBD6, MBNL1, MBOAT1, MBOAT2, MBOAT7, MBTD1, MBTPS1, MBTPS2, MCAT, MCEE,
MCF2L, MCF2L2, MCFD2, MCL1, MCM4, MCM5, MCM6, MCM7, MCM8, MCMBP, MCOLN1, MCPH1, MCRIP2, MCTP1, MCUB, MDC1, MDFIC, MDGA1, MDH1, MDH1B, MDH2, MDM2, MDM4, MDP1, ME2,
MEAF6, MECR, MED1, MED12L, MED13, MED13L, MED17, MED20, MED22, MED23, MED24, MED26, MED27, MED29, MED4, MED8, MEF2B, MEF2C, MEF2D, MEIS1, MEIS3, MEMO1, MEN1, MEPCE, MERTK,
METAP1, METAP1D, METRN, METTL1, METTL14, METTL15, METTL17, METTL21A, METTL23, METTL25B, METTL26, METTL27, METTL2A, METTL2B, METTL3, METTL4, METTL5, METTL9, MEX3A, MEX3B, MEX3C, MFAP3, MFAP3L, MFAP5, MFF,
MFGE8, MFNG, MFSD1, MFSD11, MFSD12, MFSD8, MGA, MGAT1, MGAT4B, MGAT5, MGAT5B, MGMT, MGRN1, MGST3, MIA2, MIB1, MICAL2, MICAL3, MICALL1, MICALL2, MICB, MICU1, MICU2, MID1, MIDN,
MIEF1, MIEF2, MIEN1, MIF, MIF4GD, MIGA2, MIIP, MINAR1, MINDY2, MINDY4, MINPP1, MIOS, MIR1915HG, MIR9-1HG, MIS12, MIS18BP1, MISFA, MISO1, MISP3, MITD1, MKKS, MKNK2, MKRN1, MKRN2, MKRN3,
MKS1, MKX, MLEC, MLF1, MLF2, MLKL, MLLT1, MLLT6, MLST8, MLXIP, MLYCD, MMADHC, MMP14, MMP15, MMP28, MMS19, MND1, MNMIP1, MNT, MNX1, MOAP1, MOB1A, MOB3A, MOB4, MOCOS,
MOGS, MOK, MON1A, MORF4L1, MORF4L2, MORN1, MORN2, MORN3, MORN5, MOSPD1, MOSPD2, MOV10L1, MPC1, MPC2, MPDU1, MPDZ, MPG, MPHOSPH10, MPHOSPH8, MPHOSPH9, MPI, MPND, MPP3, MPPE1, MREG,
MRFAP1L1, MRNIP, MRO, MROH1, MRPL1, MRPL10, MRPL11, MRPL12, MRPL13, MRPL14, MRPL15, MRPL16, MRPL19, MRPL21, MRPL27, MRPL28, MRPL3, MRPL30, MRPL32, MRPL33, MRPL34, MRPL36, MRPL38, MRPL39, MRPL4,
MRPL40, MRPL42, MRPL43, MRPL44, MRPL46, MRPL52, MRPL53, MRPL54, MRPL58, MRPL9, MRPS10, MRPS11, MRPS14, MRPS15, MRPS16, MRPS17, MRPS18B, MRPS2, MRPS21, MRPS27, MRPS31, MRPS33, MRPS34, MRPS35, MRPS5,
MRPS6, MRRF, MRTFA, MRTFB, MSANTD2, MSANTD3, MSANTD4, MSH2, MSH6, MSI1, MSI2, MSL2, MSMO1, MSMP, MSN, MSRA, MSRB1, MSRB2, MST1, MSTO1, MT1X, MT2A, MTA1, MTA2, MTA3,
MTARC2, MTBP, MTCH1, MTERF1, MTERF2, MTERF4, MTF1, MTF2, MTFP1, MTFR2, MTG1, MTHFD1, MTHFD1L, MTHFD2, MTHFD2L, MTHFS, MTHFSD, MTIF2, MTMR10, MTMR14, MTMR4, MTMR9, MTOR, MTPN, MTR,
MTRES1, MTREX, MTRF1L, MTRFR, MTRR, MTSS2, MTUS2, MTX1, MTX3, MUC1, MUS81, MUTYH, MVB12A, MXD1, MXI1, MXRA7, MYADM, MYBBP1A, MYBL1, MYBPC2, MYCBP2, MYCL, MYH10, MYH9, MYL11,
MYL12A, MYL12B, MYL5, MYL6B, MYLIP, MYNN, MYO15B, MYO19, MYO1C, MYO1D, MYO5A, MYO9A, MYO9B, MYOF, MYOM2, MYOM3, MYPOP, MYRF, MZT1, MZT2B, N4BP2L2, N4BP3, NAA10, NAA15, NAA20

Transcription factor: OR2M7 D
